# Non-alcoholic fatty liver disease histology (lobular)

Organism: Homo sapiens
Source: Harmonizome dataset GWAS Catalog SNP-Phenotype Associations
Set type: phenotype
Association: gene-phenotype associations by manual GWAS curation
Measurement: genetic association by data aggregation from genome-wide association and other genetic association studies

Genes (7):
COL13A1, EHBP1L1, FARP1, FDFT1, ST8SIA1, SLC9A9, CACNA2D1

Link: https://www.ebi.ac.uk/gwas/search?query=Non-alcoholic fatty liver disease histology (lobular)
